Organism: Homo sapiens
Source: Harmonizome dataset HMDB Metabolites of Enzymes
Set type: metabolite
Association: protein-metabolite associations by manual literature curation
Measurement: association by literature curation

Genes (34):
MOGAT2, APOA1, APOA4, MOGAT3, MOGAT1, P4HB, CPT2, MTTP, APOA5, PNLIP, MGLL, LIPE, PNLIPRP2, CD36, PNLIPRP1, APOE, CPT1A, PLB1, CETP, LIPG, LIPF, SLC27A1, PNPLA4, APOB, PNPLA3,
DGAT2, LPL, APOC3, DGAT1, LIPC, CPT1B, LIPA, CES1, CEL

Set: TG(18:1(11Z)/20:5(5Z,8Z,11Z,14Z,17Z)/20:2n6)
Link: http://www.hmdb.ca/metabolites/HMDB49626
